# abnormal synaptic depression

Organism: Mus musculus (genes given as human orthologs)
Source: Harmonizome dataset MPO Gene-Phenotype Associations
Set type: phenotype
Association: gene-phenotype associations from phenotyping studies of knockout mice
Measurement: association by various assays depending on phenotype

changes in the duration of the reduction of effectiveness of synaptic connections between neurons and target after repetitive stimulation (Mammalian Phenotype Ontology, MP_0002915)

Genes (84):
- ADCY8 (adenylate cyclase 8)
- ADORA1 (adenosine A1 receptor)
- AKAP5 (A-kinase anchoring protein 5)
- ARHGEF6 (Rac/Cdc42 guanine nucleotide exchange factor 6)
- ARHGEF9 (Cdc42 guanine nucleotide exchange factor 9)
- ATAD1 (ATPase family AAA domain containing 1)
- BACE1 (beta-secretase 1)
- BSN (bassoon presynaptic cytomatrix protein)
- CALY (calcyon neuron specific vesicular protein)
- CAMK2A (calcium/calmodulin dependent protein kinase II alpha)
- CAMK2B (calcium/calmodulin dependent protein kinase II beta)
- CAMK4 (calcium/calmodulin dependent protein kinase IV)
- CBLN1 (cerebellin 1 precursor)
- CD247 (CD247 molecule)
- CDK5R1 (cyclin dependent kinase 5 regulatory subunit 1)
- CHRM1 (cholinergic receptor muscarinic 1)
- CNR1 (cannabinoid receptor 1)
- CPEB3 (cytoplasmic polyadenylation element binding protein 3)
- CSPG5 (chondroitin sulfate proteoglycan 5)
- DAGLA (diacylglycerol lipase alpha)
- DISC1 (DISC1 scaffold protein)
- DPYSL5 (dihydropyrimidinase like 5)
- DRD2 (dopamine receptor D2)
- EFNB3 (ephrin B3)
- FGF22 (fibroblast growth factor 22)
- FMR1 (fragile X messenger ribonucleoprotein 1)
- FOXP2 (forkhead box P2)
- GFAP (glial fibrillary acidic protein)
- GNAQ (G protein subunit alpha q)
- GRIA1 (glutamate ionotropic receptor AMPA type subunit 1)
- GRIA2 (glutamate ionotropic receptor AMPA type subunit 2)
- GRID2 (glutamate ionotropic receptor delta type subunit 2)
- GRID2IP (Grid2 interacting protein)
- GRIN2B (glutamate ionotropic receptor NMDA type subunit 2B)
- GRM1 (glutamate metabotropic receptor 1)
- GRM2 (glutamate metabotropic receptor 2)
- IQSEC1 (IQ motif and Sec7 domain ArfGEF 1)
- KCNMA1 (potassium calcium-activated channel subfamily M alpha 1)
- KIF17 (kinesin family member 17)
- LAMA2 (laminin subunit alpha 2)
- LEPR (leptin receptor)
- LRRC7 (leucine rich repeat containing 7)
- MYO5A (myosin VA)
- NLGN3 (neuroligin 3)
- NOS1 (nitric oxide synthase 1)
- NRGN (neurogranin)
- PARK7 (Parkinsonism associated deglycase)
- PCDH17 (protocadherin 17)
- PCLO (piccolo presynaptic cytomatrix protein)
- PICK1 (protein interacting with PRKCA 1)
- PINK1 (PTEN induced kinase 1)
- PIP5K1C (phosphatidylinositol-4-phosphate 5-kinase type 1 gamma)
- PLAT (plasminogen activator, tissue type)
- PLCB4 (phospholipase C beta 4)
- PPP1R9B (protein phosphatase 1 regulatory subunit 9B)
- PRKACB (protein kinase cAMP-activated catalytic subunit beta)
- PRKAR1B (protein kinase cAMP-dependent type I regulatory subunit beta)
- PTPN4 (protein tyrosine phosphatase non-receptor type 4)
- RAB3A (RAB3A, member RAS oncogene family)
- RALBP1 (ralA binding protein 1)
- RARB (retinoic acid receptor beta)
- RAVER1 (ribonucleoprotein, PTB binding 1)
- RIMS1 (regulating synaptic membrane exocytosis 1)
- RYR3 (ryanodine receptor 3)
- SHANK2 (SH3 and multiple ankyrin repeat domains 2)
- SHANK3 (SH3 and multiple ankyrin repeat domains 3)
- SLC24A2 (solute carrier family 24 member 2)
- SLC8A2 (solute carrier family 8 member A2)
- SORCS3 (sortilin related VPS10 domain containing receptor 3)
- SPRED1 (sprouty related EVH1 domain containing 1)
- ST8SIA4 (ST8 alpha-N-acetyl-neuraminide alpha-2,8-sialyltransferase 4)
- STX1A (syntaxin 1A)
- SYN1 (synapsin I)
- SYN2 (synapsin II)
- SYN3 (synapsin III)
- SYNJ1 (synaptojanin 1)
- SYT1 (synaptotagmin 1)
- TRPV1 (transient receptor potential cation channel subfamily V member 1)
- UCHL1 (ubiquitin C-terminal hydrolase L1)
- UNC13A (unc-13 homolog A)
- USP14 (ubiquitin specific peptidase 14)
- VGF (VGF nerve growth factor inducible)
- WASF1 (WASP family member 1)
- WWC1 (WW and C2 domain containing 1)

Link: http://www.informatics.jax.org/searches/Phat.cgi?id=MP:0002915
